# regulation of chromosome segregation

Organism: Homo sapiens
Source: miEAA, miRPathDB GO Biological process mature

microRNAs (19):
hsa-miR-34a-5p, hsa-miR-26a-5p, hsa-miR-193b-3p, hsa-miR-149-5p, hsa-miR-885-5p, hsa-miR-215-5p, hsa-miR-192-5p, hsa-miR-34c-3p, hsa-miR-223-3p, hsa-miR-34a-3p, hsa-miR-22-3p, hsa-miR-101-3p, hsa-miR-221-3p, hsa-miR-615-3p, hsa-let-7b-5p, hsa-miR-148a-3p, hsa-miR-210-3p, hsa-miR-152-3p, hsa-miR-100-5p
